# cadC iModulon

Organism: Salmonella enterica Typhimurium LT2
Source: iModulonDB, dataset core
Method: independent component analysis of an RNA expression compendium
Expression variance explained: 0.30%

Member genes:
- cadB (STM2558): APC family lysine/cadaverine transport protein [Amino acid transport and metabolism]
- cadA (STM2559): lysine decarboxylase 1 [Amino acid transport and metabolism]
- yjdL (STM2560): putative POT family, di-/tripeptide transport protein [Intracellular trafficking, secretion, and vesicular transport]

Regulator: cadC
Category: Uncharacterized
Overlap with the known regulon: precision 67%, recall 67%
